microRNA set: mitochondrial ribosome assembly (GO:0061668)
Species: Homo sapiens
Database: miEAA, GO Annotations indirect mature

microRNAs (24):
- hsa-let-7a-5p
- hsa-let-7e-5p
- hsa-miR-100-3p
- hsa-miR-1253
- hsa-miR-149-5p
- hsa-miR-16-5p
- hsa-miR-192-5p
- hsa-miR-200b-3p
- hsa-miR-200c-3p
- hsa-miR-215-5p
- hsa-miR-216b-5p
- hsa-miR-218-5p
- hsa-miR-222-3p
- hsa-miR-26b-5p
- hsa-miR-3161
- hsa-miR-342-3p
- hsa-miR-429
- hsa-miR-5189-3p
- hsa-miR-544a
- hsa-miR-580-3p
- hsa-miR-6728-3p
- hsa-miR-6770-5p
- hsa-miR-744-5p
- hsa-miR-98-5p
